Organism: Drosophila melanogaster
Source: FlyEnrichr library GO Biological Process GeneRIF
Set type: genes linked to the term through PubMed papers that mention both

Genes (19):
- Sema1a (Semaphorin 1a)
- ftz-f1 (ftz transcription factor 1)
- Poxn (Pox neuro)
- hb (hunchback)
- C15 (C15)
- Dscam1 (Down syndrome cell adhesion molecule 1)
- ey (eyeless)
- oc (ocelliless)
- RasGAP1 (Ras GTPase activating protein 1)
- wg (wingless)
- salm (spalt major)
- yki (yorkie)
- Dsor1 (Downstream of raf1)
- bowl (brother of odd with entrails limited)
- Nrx-1 (Neurexin 1)
- dve (defective proventriculus)
- rn (rotund)
- toy (twin of eyeless)
- Dll (Distal-less)

Gene list: antennal morphogenesis (GO:0048800)
